# trichohepatoenteric syndrome 2

Organism: Drosophila melanogaster
Source: Alliance of Genome Resources disease annotations
Evidence codes: IEA electronic annotation

A trichohepatoenteric syndrome that has material basis in homozygous or compound heterozygous mutation in the SKIV2L gene on chromosome 6p21.33.

Associated genes (1):
- tst (twister): implicated via orthology, IEA based on SKI2 (Sce), SKIC2 (Hsa)

Identifier: DOID:0111416
Synonyms: SKIC2 & SKIV2L-RELATED DISORDERS; SKIC2-RELATED CONDITION; THES2
Parent terms: is a trichohepatoenteric syndrome
